Organism: Homo sapiens
Source: ChEA3 tissue library, cervix
Content: genes co-expressed with the factor in samples of this tissue

Co-expressed genes (299):
TIMM23B, INO80D, BMS1P1, DDHD1, SLC22A25, AP000347.2, PHLPP2, LRIG2, ZNF471, CSPG4P12, SLC25A16, KMT2A, REV3L, BCLAF3, ADAM32, LCOR, SMG1P1, DUXAP9, VPS13B, CECR7, INTU, RP11-453N18.1, PAPLN, ATP10B, SKINT1L,
AGO2, TTN, WDFY3, HSD17B2, FAM228B, CTD-2311M21.2, KNOP1P2, RPL23AP23, BMS1P22, TACR1, GUSBP2, L3MBTL1, NCBP3, GPATCH2L, PDHA1P1, LRRC37A2, SFT2D2, TAF1, CYP46A1, CCDC144BP, RPAP2, SMG1, RP11-124L9.2, LRP2BP, PHB1P19,
SMG1P7, YPEL4, EFHC1, AKAP13, GTF2IP20, FRK, RGPD5, ACOT11, TEX9, NOPCHAP1, AP000925.2, SNRPCP4, EFCAB3, OPHN1, RBM5, APOL4, RP11-1023L17.1, CFLAR, WTIP, PEAK1, ZNF280D, SRGAP1, FGF13, KMT2C, GADL1,
IGFL4, RP11-252A24.2, LRRC37B, RP11-726G1.1, TPCN2, CFAP69, CCDC122, RP11-793H13.12, HELLS, TTC28, ANKRD18A, B4GALNT2, HERC4, LRRC37A17P, HYCC2, TMEM182, RP11-592P9.3, AP004289.2, SPDYE5, RPSAP51, ZNF562, NBPF11, PFN1P2, ERVW-1, AC018463.4,
TAOK1, SMG1P2, MIPOL1, PHB1P12, RP11-767L7.1, MDM2, AC156455.2, KRT18P57, WHAMMP3, GAN, NPIPB4, ULK4, ZFP41, SULT1B1, AP004289.1, RBBP4P1, NOTCH2NLA, L3HYPDH, TTBK2, ORC4, PCNX1, GSTM2, RDH16, MDM4, TAB3,
BX004987.1, RCC2P4, RP11-98J23.2, MICAL3, CCDC171, PCDHA4, TYRO3P, MON2, NF1, NCOR1, SRMP2, TULP4, SZT2, USP34, RP11-177N22.2, RP11-472I20.6, UTRN, HECTD4, RP11-646I6.3, THADA, TANC2, HERC2P9, AL589743.1, AGO3, MPV17L,
EFCAB6, ARID1B, GARNL3, ESR2, TMEM45A, BLOC1S6, ZNF529, UNC80, PTEN, RP3-472M2.2, CTD-2026D20.3, FDPSP3, MAPKAPK5, TRAPPC3L, KPNA5, USP3, BIRC6, GSTM3P2, TBC1D8B, SLC71A3P, ANKRD36C, RRP7BP, BRD7P4, ZNF37BP, FAM241A,
POU5F2, SMG1P5, POTEC, POLR1HASP, SMG1P4, RP11-680L20.1, NDUFA9P1, RP11-420K10.1, DGKH, GTF2IP7, AP004290.1, LRRC37A4P, RP11-347C12.1, MLYCD, SHPRH, RP11-759F5.1, RP11-390P2.2, SNX18P3, RP5-979D14.1, MROH1, FLRT1, ZNF780A, ARID2, CASP8AP2, VPS13C,
SPECC1L, DGCR8, SPDYE1, UBN2, RP11-420A21.1, MED13L, KCTD4, LDHAL6CP, SMAD2, CTC-527H23.1, RP4-728D4.3, TIGD1, N4BP2L2, HAPSTR1, GAPDHP39, GAPDHP51, NAIP, ZNF19, ORC6, TANGO6, SYNE2, NUTM2B, EP400, CHD9, RP3-520B18.1,
SMG1P3, RP11-345I18.4, RYR3, SARM1, NHLRC2, EFCAB13, ARHGEF28, CPLANE1, VPS26BP1, LINC00680, HNRNPA1P68, RALGAPA1, RUFY2, RP11-491H9.3, RGPD8, KANSL1, PRELID1P3, AP000769.1, NXNL2, RNF213, WDPCP, NUTM2D, XYLB, GUSBP4, C2CD3,
ACSM2A, RP11-451F14.1, CLMN, ODF2L, PARGP1, SMG1P6, SCART1, MORC4, CICP14, RP11-497H16.5, RP11-801G16.2, YAF2, SRGAP2, TBC1D3B, LINC02210, ANKRD36BP2, HERC2P3, MYLK3, SLC35A3, WDR27, CHCHD4P5, RP11-205A8.3, TMEM14EP, RP11-775J23.2, HMBOX1,
RP11-180P8.5, ZNF442, CEP192, TPST2P1, SYNE3, IRGQ, RP1-37M3.8, RP11-974F13.5, RNF103, KCNC4, POTEI, CCDC144A, FTO, RP11-807E13.2, ASTN2, LRRC37A3, MARK2P8, FAM47E, CCDC57, ANKRD36, MTND4P32, TMEM236, RP11-98J23.1, SCAI

Transcription factor: NFAT5 (nuclear factor of activated T cells 5)
